Organism: Caenorhabditis elegans
Source: WormEnrichr library GO Biological Process GeneRIF
Set type: genes linked to the term through PubMed papers that mention both

Genes (58):
- ani-1 (Anillin-like protein 1)
- mig-15 (Serine/threonine-protein kinase mig-15)
- prkl-1 (LIM zinc-binding domain-containing protein)
- cam-1 (Tyrosine-protein kinase receptor cam-1)
- ppk-1 (PIPK domain-containing protein)
- hst-3.1 (Sulfotransferase domain-containing protein)
- bam-2 (Neurexin-related protein bam-2)
- src-1 (Tyrosine protein-kinase src-1)
- syg-1 (Ig-like domain-containing protein;Synaptogenesis protein syg-1)
- mnm-2 (Zinc finger protein mnm-2)
- nrx-1 (Neurexin-3-beta)
- hlh-17 (Helix-loop-helix protein 17)
- mig-2 (Ras-related C3 botulinum toxin substrate 1;Signal recognition particle protein)
- unc-61 (Septin;Septin-type G domain-containing protein)
- mig-1 (Frizzled-4)
- lin-23 (F-box domain-containing protein;F-box/WD repeat-containing protein lin-23)
- vang-1 (Vang-like protein)
- unc-40 (Netrin receptor unc-40)
- nab-1 (Neurabin-1)
- sam-4 (BLOC-1-related complex subunit 5)
- unc-73 (CRAL-TRIO domain-containing protein;DH domain-containing protein;Rho guanine nucleotide exchange factor 26;Triple functional domain protein)
- dsh-1 (DiSHevelled related)
- sad-1 (Serine/threonine kinase SAD-1)
- unc-119 (Protein unc-119)
- hst-3.2 (Sulfotransferase domain-containing protein)
- erm-1 (Moesin/ezrin/radixin homolog 1)
- rhgf-1 (Guanine nucleotide exchange factor)
- vab-1 (Ephrin receptor 1)
- ceh-14 (LIM/homeobox protein ceh-14)
- mls-2 (Homeobox protein mls-2)
- unc-51 (Serine/threonine-protein kinase unc-51)
- rpm-1 (E3 ubiquitin-protein ligase rpm-1)
- arr-1 (Beta-arrestin arr-1)
- dig-1 (Mesocentin)
- hif-1 (Hypoxia-inducible factor 1;PAS domain-containing protein)
- unc-3 (Transcription factor unc-3)
- cdc-42 (Cell division control protein 42 homolog)
- spon-1 (Spondin-1)
- dgn-1 (Dystroglycan 1)
- kal-1 (WAP-type 'four-disulfide core)
- unc-6 (Netrin unc-6)
- daf-18 (Phosphatidylinositol 3,4,5-trisphosphate 3-phosphatase and dual-specificity protein phosphatase daf-18)
- ptrn-1 (Patronin (microtubule-binding protein) homolog)
- eff-1 (Protein kinase domain-containing protein)
- egl-15 (Myoblast growth factor receptor egl-15;receptor protein-tyrosine kinase)
- vab-3 (Paired box protein 6 homolog)
- lin-4 (ncRNA)
- unc-115 (Actin-binding lim zn-finger protein limatin involved in axon guidance)
- dlk-1 (Mitogen-activated protein kinase kinase kinase dlk-1)
- mbr-1 (Mblk-1-related factor 1)
- unc-5 (Netrin receptor unc-5)
- sax-3 (Protein sax-3)
- unc-116 (Kinesin heavy chain)
- wve-1 (WH2 domain-containing protein;Wiskott-Aldrich syndrome protein family member)
- vab-8 (Kinesin-like protein vab-8)
- mec-7 (Tubulin beta-1 chain)
- unc-33 (Amidohydrolase-related domain-containing protein;Protein unc-33)
- daf-2 (Insulin-like receptor subunit beta;Protein kinase domain-containing protein;receptor protein-tyrosine kinase)

Gene set: neuron projection development (GO:0031175)
